Organism: Homo sapiens
Source: Harmonizome dataset PFOCR Pathway Figure Associations 2023
Set type: pathway

Genes (57):
- AREG (amphiregulin)
- CA1 (carbonic anhydrase 1)
- CASR (calcium sensing receptor)
- CCL3 (C-C motif chemokine ligand 3)
- CCR2 (C-C motif chemokine receptor 2)
- CD59 (CD59 molecule (CD59 blood group))
- CNTNAP3 (contactin associated protein family member 3)
- CPVL (carboxypeptidase vitellogenic like)
- CSTA (cystatin A)
- CXCL2 (C-X-C motif chemokine ligand 2)
- CXCR4 (C-X-C motif chemokine receptor 4)
- CYCS (cytochrome c, somatic)
- DIAPH3 (diaphanous related formin 3)
- DUSP1 (dual specificity phosphatase 1)
- DUSP2 (dual specificity phosphatase 2)
- EGF (epidermal growth factor)
- EGR1 (early growth response 1)
- EGR2 (early growth response 2)
- EGR3 (early growth response 3)
- EREG (epiregulin)
- FAM167A (family with sequence similarity 167 member A)
- FN1 (fibronectin 1)
- FOSB (FosB proto-oncogene, AP-1 transcription factor subunit)
- GPS2 (G protein pathway suppressor 2)
- GRIA4 (glutamate ionotropic receptor AMPA type subunit 4)
- HOXB13 (homeobox B13)
- IER2 (immediate early response 2)
- IFIT3 (interferon induced protein with tetratricopeptide repeats 3)
- IL1B (interleukin 1 beta)
- JUNB (JunB proto-oncogene, AP-1 transcription factor subunit)
- KCNV2 (potassium voltage-gated channel modifier subfamily V member 2)
- KLF6 (KLF transcription factor 6)
- LRRC4C (leucine rich repeat containing 4C)
- MXD1 (MAX dimerization protein 1)
- NAMPT (nicotinamide phosphoribosyltransferase)
- NFKBIA (NFKB inhibitor alpha)
- NFKBIZ (NFKB inhibitor zeta)
- NPHS2 (NPHS2 stomatin family member, podocin)
- OSM (oncostatin M)
- PER1 (period circadian regulator 1)
- PHACTR1 (phosphatase and actin regulator 1)
- PSAP (prosaposin)
- PTGS2 (prostaglandin-endoperoxide synthase 2)
- PVALB (parvalbumin)
- RAP1GAP (RAP1 GTPase activating protein)
- RASGEF1B (RasGEF domain family member 1B)
- RGS1 (regulator of G protein signaling 1)
- SDCBP (syndecan binding protein)
- SGK1 (serum/glucocorticoid regulated kinase 1)
- SLC16A3 (solute carrier family 16 member 3)
- SOCS3 (suppressor of cytokine signaling 3)
- SOD2 (superoxide dismutase 2)
- TLR7 (toll like receptor 7)
- TNNC2 (troponin C2, fast skeletal type)
- TRIB1 (tribbles pseudokinase 1)
- TRIM29 (tripartite motif containing 29)
- ZFP36 (ZFP36 zinc finger CCCH-type)

Set: PMC2874810__F3
Ingenuity Pathway Analysis Network (Pathway Figure Optical Character Recognition, )
Study: PMC2874810
Link: https://pfocr.wikipathways.org/figures/PMC2874810__F3.html
